# swollen spheroid vegetative cell

Organism: Schizosaccharomyces pombe
Source: PomBase single-locus phenotype annotations

A cell morphology phenotype observed in the vegetative growth phase of the life cycle in which a cell is shaped in the form of a spheroid, and has a larger volume than normal. In a swollen cell, both length and diameter may be greater than normal, although the cell is only considered elongated if the length:diameter ratio is also greater than normal.

Genes whose perturbation gives this phenotype (2):
- pab1 (serine/threonine protein phosphatase PP2A regulatory subunit B-55 Pab1): pab1::ura4+ (disruption, Not assayed or wild type, microscopy) PMID:9078365
- tea4 (tip elongation aberrant protein Tea4): tea4delta (deletion, microscopy) PMID:39156640

Further genes annotated to more specific terms (9):
- paa1 (serine/threonine protein phosphatase PP2A scaffold subunit Paa1)
- rga1 (Rho-type GTPase-activating protein Rga1)
- bgs1 (primary septum and spore wall linear 1,3-beta-glucan synthase catalytic subunit Bgs1)
- its8 (pig-N family GPI synthesis protein)
- srp54 (RNA-binding signal recognition particle subunit Srp54)
- rga4 (Rho-type GTPase-activating protein Rga4)
- orb6 (serine/threonine protein kinase Orb6)
- ero12 (ER protein folding oxidoreductin Ero1b)
- trs120 (TRAPP complex subunit Trs120)

Identifier: FYPO:0000945
Synonyms: enlarged volume spheroid vegetative cell; spheroid vegetative cell with increased cell volume; swollen rounded vegetative cell; swollen spheroid cell during vegetative growth
Parent terms: is a spheroid vegetative cell; is a swollen vegetative cell; is a swollen spheroid cell
Child terms with annotated genes: swollen spherical vegetative cell (1); inviable swollen spheroid vegetative cell (4); swollen septated spheroid vegetative cell (5); viable swollen spheroid vegetative cell (2)
